peeling skin syndrome 4
Mus musculus, Alliance of Genome Resources disease annotations

A peeling skin syndrome that has material basis in homozygous mutation in the CSTA gene on chromosome 3q21.1.

Identifier: DOID:0070523
Synonyms: CSTA-RELATED CONDITION; exfoliative ichthyosis, autosomal recessive, IBS-like; exfoliative ichthyosis, autosomal recessive, ichthyosis bullosa of Siemens-like; ichthyosis bullosa of Siemens-like; PSS4
Parent terms: is a peeling skin syndrome
Evidence codes: IEA electronic annotation

Associated genes (11):
- Csta1 (cystatin A1): implicated via orthology, IEA based on CSTA (Hsa)
- Csta2 (cystatin A family member 2): implicated via orthology, IEA based on CSTA (Hsa)
- Csta3 (cystatin A family member 3): implicated via orthology, IEA based on CSTA (Hsa)
- Cstdc3 (cystatin domain containing 3): implicated via orthology, IEA based on CSTA (Hsa)
- Cstdc4 (cystatin domain containing 4): implicated via orthology, IEA based on CSTA (Hsa)
- Cstdc5 (cystatin domain containing 5): implicated via orthology, IEA based on CSTA (Hsa)
- Cstdc6 (cystatin domain containing 6): implicated via orthology, IEA based on CSTA (Hsa)
- Stfa1 (stefin A1): implicated via orthology, IEA based on CSTA (Hsa)
- Stfa2 (stefin A2): implicated via orthology, IEA based on CSTA (Hsa)
- Stfa2l1 (stefin A2 like 1): implicated via orthology, IEA based on CSTA (Hsa)
- Stfa3 (stefin A3): implicated via orthology, IEA based on CSTA (Hsa)
